Gene group: NuRD complex subunits
Species: Homo sapiens
Database: HGNC gene groups
Description: In the field of molecular biology, the Mi-2NuRD was the only known protein complex coupling chromatin remodeling ATPase and chromatin deacetylation enzymatic functions.   The NuRD complex contains seven subunits: the histone deacetylase core proteins HDAC1 and HDAC2, the histone-binding proteins RbAp46 and RbAp48, the metastasis-associated proteins MTA1 (or MTA2 / MTA3 ), the methyl-CpG-binding domain protein MBD3 (or MBD2 ) and the chromodomain-helicase-DNA-binding protein CHD3 (aka Mi-2alpha) or CHD4 (aka Mi-2beta).  The histone deacetylases HDAC1 and HDAC2 and the histone binding proteins RbAp48 and RbAp46 form a core complex shared between NuRD and Sin3-histone deacetylase complexes.   Overexpression of Mbd3, a subunit of NuRD, inhibits induction of iPSCs. Depletion of Mbd3, on the other hand, improves reprogramming efficiency, that results in deterministic and synchronized iPS cell reprogramming (near 100% efficiency within seven days from mouse and human cells). References: PMID:20523938, PMID:35803024, PMID:27235397, PMID:27144666, PMID:27117189.
Identifier: HGNC group 1305
Parent terms: subgroup of Class I HDAC complexes; subgroup of ATP-dependent chromatin remodeling complexes

Members (15):
GATAD2A CHD5 MTA1 HDAC2 CHD3 MBD3 GATAD2B RBBP7 MTA2 CDK2AP1 CHD4 RBBP4 HDAC1 MTA3 MBD2
